Organism: Drosophila melanogaster
Source: Alliance of Genome Resources disease annotations
Evidence codes: IEA electronic annotation

Associated genes (1):
- app (approximated): implicated via orthology, IEA based on ZDHHC9 (Hsa), Zdhhc9 (Mmu)

Disease: syndromic X-linked intellectual disability Raymond type
A syndromic X-linked intellectual disability characterized by intellectual disability and marfanoid habitus that has material basis in mutation in the ZDHHC9 gene on chromosome Xq26.1.
Identifier: DOID:0060824
Synonyms: MRXSR; syndromic X-linked mental retardation, Raymond type; syndromic X-linked mental retardation, Zdhhc9-related; X-linked syndromic intellectual developmental disorder Raymond type
Parent terms: is a syndromic X-linked intellectual disability
